Organism: Homo sapiens
Source: ChEA3 tissue library, innate immunity
Content: genes co-expressed with the factor in samples of this tissue

Co-expressed genes (300):
PSG3, RP11-403D15.1, RP11-328P23.2, ISX, RP11-583F24.6, CSH1, RP11-182E14.1, OR6C72P, NMS, RNF225, SLC25A1P3, FRG2HP, TUBB4BP2, OR4A16, SMPD4P2, OR9N1P, RP1-272E8.2, TRBVB, C3P1, FDX1P2, RP11-622J9.1, RP11-321E2.9, PPY2P, RP11-790I12.6, RP11-241I20.1,
NYX, RP11-137L10.5, GLTPP1, RP3-378P9.2, CH17-124M20.1, GFY, OR4H12P, DCN, PDGFRB, PRRX1, PTGFR, FBN2, FBLN1, RP11-206F17.2, OR2AG1, ABI3BP, ISLR, ASPN, HSPB6, XG, PSG1, CYP39A1, DPT, TWIST2, YBX1P8,
CCKAR, LHX8, PCSK9, MFAP4, DDR2, CPXM2, PODN, FST, PAX9, PPP1R14BP5, PCOLCE, SVEP1, PAMR1, ZNF519P1, GPR32, MTND6P9, CCL11, LCE2A, COL16A1, RP11-123K3.4, SPCS2P3, SSC5D, F10, CTD-2105E13.6, AC004074.4,
FMOD, LURAP1L, PDGFRA, FOXO6, COL6A6, HSPB2, FOXF2, THY1, MTND1P6, MMP28, RP11-536C10.11, EHD2, RP11-321E2.7, PSG9, CD248, FGF5, NLRP10, RP11-410L14.1, CHCHD4P5, F2R, OMD, IL13RA2, HAND2, TGFBR3, ITGA8,
SGCD, ANGPTL2, SH3D19, FCF1P7, GALNT5, PTMAP1, OR4C3, PSG10P, MTND5P23, OR10A6, RP11-1109M24.7, KIF12, DEFB132, RAB3B, PERP, AJ239318.1, SH2D5, LAMA4, FOSL1P1, PSG5, THSD4, PRELP, HSPG2, NTN4, PRKG1,
PCDHGA12, MXRA8, GAS1, SPATA31C2, SSTR1, CAV1, CAVIN1, GS1-388B5.3, LRTM2, RP11-760D2.10, ADAM33, GALNT16, COL15A1, EFEMP2, SOD3, SDAD1P4, CYS1, SERPINE2, LOXL1, FAP, LRRN4CL, ANGPTL8, OLFML2A, SUGCT, CAMK2N1,
CDK15, GNAT2, BGN, PARVA, CNTN3, OR7E158P, RP11-428P16.2, GLIS1, C1R, DSEL, JCAD, HSPB2-C11orf52, MXRA5, AL590762.7, MTND6P4, KCTD13, GPC3, RECK, SLIT3, PLA2G3, KDELR3, SCARA3, GSTM5, RP11-690D19.1, FBN1,
CREB3L1, ITGBL1, CARTPT, CLGN, RASGRF2, COL12A1, RP1-144F13.4, RP11-184C23.4, COL6A3, COL6A1, SLC1A1, CXCL12, FAM114A1, CLMP, CCDC80, NPHS2, GPR176, RP11-323I15.2, GLT8D2, KRTAP4-12, OR2D3, PTGER1, VASN, SLC16A2, ATP1B1P1,
ACE2, ZCCHC24, AC115115.4, RP11-820K3.4, PCDHGA4, LAMB1, GPX8, PURA, AC021106.1, PSG8, SRPX, CMTM1, LTBP1, FAM169BP, NPR2, HRCT1, GNG11, SLC5A7, MMP2, ZNF804A, PCDHGA2, EGFR, GPT2, PRAF2, EHBP1,
TCF7L2, ESPNP, SFRP1, SCARF2, SEMA5A, PSG7, KRTAP1-5, RFX7, PAGE5, STXBP1, TMEM98, CTAGE16P, P3H3, SLC7A14, GNG12, NDUFA5P10, GGTA2P, OR7E12P, TEKTL1, SHISAL1, MAB21L1, PRRX2, CMKLR2, BMPER, RP11-1029F8.1,
SLC66A1LP, NUMBL, RAB27B, AJUBA, SYT7, LARP4P, RAPH1, KRT8P37, AKAP17BP, APCDD1, GREM1, MME, LAYN, FGF7, KRT18P35, ARSJ, RRAS2, MTND4P34, RNF150, COL10A1, CFL2, PHF21A, ONECUT1, PDE5A, SPAG17,
LRP11, CST1, PGRMC1, ATXN2, RP11-114M1.3, TTLL3, RP11-548K12.2, RSPO4, TRIOBP, NFATC4, FBLN5, RP4-800M22.2, OSMR, PGRMC2, SLC5A4P1, F2RL2, GLIS2, BPNT2, AOX1, CPZ, FAM162B, HOXA1, DLC1, AEBP1, TRAM2

Transcription factor: MEOX2 (mesenchyme homeobox 2)
